Organism: Mus musculus
Source: miEAA, GO Annotations indirect mature

microRNAs (4):
mmu-miR-15a-5p mmu-miR-17-5p mmu-miR-301b-3p mmu-miR-335-5p

microRNA set: positive regulation of collagen fibril organization (GO:1904028)
